regulation of inflammatory response
Homo sapiens, Gene Ontology annotations

Any process that modulates the frequency, rate or extent of the inflammatory response, the immediate defensive reaction (by vertebrate tissue) to infection or injury caused by chemical or physical agents.

Identifier: GO:0050727
Parent terms: is a regulation of defense response; is a regulation of response to external stimulus
Regulates: regulates inflammatory response
Child terms with annotated genes: regulation of acute inflammatory response (44); regulation of chronic inflammatory response (2); regulation of inflammatory response to antigenic stimulus (40); negative regulation of inflammatory response (207); positive regulation of inflammatory response (169); regulation of respiratory burst involved in inflammatory response (7); regulation of inflammatory response to wounding (14); regulation of neuroinflammatory response (46); regulation of histamine secretion by mast cell (4)
Aspect: biological process
Further genes annotated only to more specific terms: 338
Evidence codes: IBA biological aspect of ancestor; IC inferred by curator; IDA direct assay; IEA electronic annotation; IGI genetic interaction; IMP mutant phenotype; ISS sequence or structural similarity; NAS non-traceable author statement; TAS traceable author statement

Genes annotated directly (49):
- MIR361 (microRNA 361): involved in, IDA (occurs in macrophage derived foam cell) PMID:28444107
- SBNO2 (strawberry notch homolog 2): involved in, IMP PMID:18025162; IBA; IEA
- PTGS2 (prostaglandin-endoperoxide synthase 2): involved in, NAS PMID:14511332
- BST1 (bone marrow stromal cell antigen 1): involved in, IDA PMID:15328157
- IL20 (interleukin 20): involved in, TAS PMID:11470428
- USP18 (ubiquitin specific peptidase 18): involved in, IMP PMID:27325888
- NOD2 (nucleotide binding oligomerization domain containing 2): involved in, IDA PMID:11385577
- CYLD (CYLD lysine 63 deubiquitinase): involved in, IDA PMID:27591049
- BRD4 (bromodomain containing 4): involved in, IDA PMID:19103749
- SETD6 (SET domain containing 6, protein lysine methyltransferase): involved in, IMP PMID:21131967
- IFI16 (interferon gamma inducible protein 16): involved in, IDA PMID:21575908
- IL37 (interleukin 37): acts upstream of or within, IGI with RNAcentral:URS000075C4C7_9606 (occurs in monocyte) PMID:30362558
- WNT5A (Wnt family member 5A): involved in, NAS PMID:21857966
- ARMH4 (armadillo like helical domain containing 4): involved in, IDA PMID:36649229
- ALOX5 (arachidonate 5-lipoxygenase): involved in, IMP PMID:17114001; IEA
- BIRC2 (baculoviral IAP repeat containing 2): involved in, TAS PMID:21447281; IEA
- NLRP6 (NLR family pyrin domain containing 6): involved in, ISS; IBA; IEA
- SKP1 (S-phase kinase associated protein 1): involved in, NAS PMID:23542741; NAS PMID:35127719
- SEMA7A (semaphorin 7A (JohnMiltonHagen blood group)): involved in, ISS; IBA; IEA
- ADAMTS12 (ADAM metallopeptidase with thrombospondin type 1 motif 12): involved in, IDA (occurs in neutrophil) PMID:23019333
- CMA1 (chymase 1): involved in, IDA PMID:1919436
- SPATA2 (spermatogenesis associated 2): involved in, IDA PMID:27591049; IBA
- CELF1 (CUGBP Elav-like family member 1): acts upstream of or within, IMP (happens during macrophage activation) PMID:27230130
- FBXO3 (F-box protein 3): involved in, NAS PMID:35127719
- HCK (HCK proto-oncogene, Src family tyrosine kinase): involved in, TAS PMID:18538446
- CMKLR1 (chemerin chemokine-like receptor 1): involved in, NAS PMID:39616240
- JAK2 (Janus kinase 2): involved in, IDA PMID:10925297
- FBXL2 (F-box and leucine rich repeat protein 2): involved in, NAS PMID:23542741; ISS; IEA
- XIAP (X-linked inhibitor of apoptosis): involved in, TAS PMID:21447281
- CASP4 (caspase 4): involved in, IDA PMID:32109412
- NLRP1 (NLR family pyrin domain containing 1): involved in, IDA PMID:15212762
- XCL1 (X-C motif chemokine ligand 1): involved in, IDA PMID:18832695
- RBX1 (ring-box 1): involved in, NAS PMID:23542741; NAS PMID:35127719
- SELE (selectin E): involved in, TAS PMID:18029551
- CMKLR2 (chemerin chemokine-like receptor 2): involved in, NAS PMID:39616240
- BIRC3 (baculoviral IAP repeat containing 3): involved in, TAS PMID:21447281; IEA
- AGTR1 (angiotensin II receptor type 1): involved in, IC PMID:1378723
- PSMA6 (proteasome 20S subunit alpha 6): involved in, IMP PMID:16845397
- ALOX15 (arachidonate 15-lipoxygenase): involved in, IDA PMID:23242647
- PYCARD (PYD and CARD domain containing): involved in, IDA PMID:21575908
- LETMD1 (LETM1 domain containing 1): involved in, IMP PMID:31980577
- CUL1 (cullin 1): involved in, NAS PMID:23542741; NAS PMID:35127719
- RARRES2 (retinoic acid receptor responder 2): involved in, NAS PMID:39616240
- CASP1 (caspase 1): involved in, IDA PMID:32109412; IDA PMID:32553275; IBA
- MIR657 (microRNA 657): acts upstream of or within, IGI with IL37 (occurs in monocyte) PMID:30362558
- ACE2 (angiotensin converting enzyme 2): involved in, IC PMID:15380922; IDA PMID:17906677
- GGT1 (gamma-glutamyltransferase 1): involved in, ISS; IBA
- AHSG (alpha 2-HS glycoprotein): involved in, IMP PMID:12642050; IBA
- FOXP1 (forkhead box P1): involved in, IDA PMID:18799727

Genes annotated directly: involved in, IBA (19):
BCL6, BCL6B, GGT2P, GGT3P, GRN, IL1R1, IL36R, NLRP10, NLRP11, NLRP12, NLRP13, NLRP14, NLRP2, NLRP3, NLRP4, NLRP5, NLRP7, NLRP8, NLRP9

Genes annotated directly: involved in, IEA (8):
ABHD12, AGER, GPSM3, IL12B, MEFV, TLR4, TLR9, TNC

Genes annotated directly: involved in, ISS; IEA (14):
LRRC19 PTGES SHPK AKNA ANXA1 AREL1 DAGLB RELA MYD88 CCR2 PIK3AP1 LACC1 NR1D2 PARK7

Genes annotated directly: involved in, ISS (4):
MGLL, TNFSF4, UFL1, ZBP1

Complexes and other annotated entities (5):
- Chemerin-CMKLR2 receptor-ligand complex: involved in, NAS PMID:39616240
- Chemerin-CMKLR1 receptor-ligand complex: involved in, NAS PMID:39616240
- SCF E3 ubiquitin ligase complex, FBXL2 variant: involved in, NAS PMID:23542741
- SCF E3 ubiquitin ligase complex, FBXO3 variant: involved in, NAS PMID:35127719
- Amyloid-beta protein 42 oligomeric complex: involved in, IDA (occurs in cerebral cortex neuron) PMID:21857966
